Organism: Homo sapiens
Source: Probes & Drugs

Targets (7):
- ALDH1A1 (aldehyde dehydrogenase 1 family member A1): biochemical pActivity 4.5
- AMPC: biochemical pActivity 4.55
- FTL (ferritin light chain): biochemical pActivity 4.7
- LMNA (lamin A/C): biochemical pActivity 5.2
- NPC1 (NPC intracellular cholesterol transporter 1): biochemical pActivity 5.5
- RAB9A (RAB9A, member RAS oncogene family): biochemical pActivity 6.05
- RORC (RAR related orphan receptor C): biochemical pActivity 4.82

Compound: PD228045
